Organism: Homo sapiens
Source: MSigDB 2026.2.Hs, WikiPathways

Members (21):
- AKT1 (AKT serine/threonine kinase 1)
- AMOT (angiomotin)
- GNAQ (G protein subunit alpha q)
- MAP2K1 (mitogen-activated protein kinase kinase 1)
- MAP2K2 (mitogen-activated protein kinase kinase 2)
- MAP2K3 (mitogen-activated protein kinase kinase 3)
- MAP2K4 (mitogen-activated protein kinase kinase 4)
- MAP2K5 (mitogen-activated protein kinase kinase 5)
- MAP2K6 (mitogen-activated protein kinase kinase 6)
- MAP2K7 (mitogen-activated protein kinase kinase 7)
- MAPK1 (mitogen-activated protein kinase 1)
- MAPK3 (mitogen-activated protein kinase 3)
- MTOR (mechanistic target of rapamycin kinase)
- NFKB1 (nuclear factor kappa B subunit 1)
- PDK1 (pyruvate dehydrogenase kinase 1)
- PIK3CA (phosphatidylinositol-4,5-bisphosphate 3-kinase catalytic subunit alpha)
- RAC1 (Rac family small GTPase 1)
- RAF1 (Raf-1 proto-oncogene, serine/threonine kinase)
- RHOA (ras homolog family member A)
- TRIO (trio Rho guanine nucleotide exchange factor)
- YAP1 (Yes1 associated transcriptional regulator)

Set: WP_GNAQ_PATHWAYS_IN_PORT_WINE_STAIN
GNAQ pathways in port wine stain
Exact source: WP5437
